Siderosis
Homo sapiens, Enrichr library DisGeNET

Set type: genes associated with a disease
Resource: https://www.disgenet.org

Genes (20):
- APOE (apolipoprotein E)
- GAD1 (glutamate decarboxylase 1)
- GFAP (glial fibrillary acidic protein)
- GPT (glutamic--pyruvic transaminase)
- HAMP (hepcidin antimicrobial peptide)
- HFE (homeostatic iron regulator)
- HMOX1 (heme oxygenase 1)
- INS (insulin)
- MDFIC (MyoD family inhibitor domain containing)
- MIR210 (microRNA 210)
- PITX3 (paired like homeodomain 3)
- SERPINA1 (serpin family A member 1)
- SLC39A14 (solute carrier family 39 member 14)
- SLC40A1 (solute carrier family 40 member 1)
- SNCA (synuclein alpha)
- TFRC (transferrin receptor)
- TNF (tumor necrosis factor)
- TTR (transthyretin)
- UGT1A (UDP glucuronosyltransferase family 1 member A complex locus)
- UROD (uroporphyrinogen decarboxylase)
